# WP_TGF_BETA_SIGNALING_IN_THYROID_CELLS_FOR_EPITHELIAL_MESENCHYMAL_TRANSITION

Organism: Homo sapiens
Source: MSigDB 2026.2.Hs, WikiPathways

TGF beta signaling in thyroid cells for epithelial mesenchymal transition

Members (19):
- SMAD2 (SMAD family member 2)
- RUNX2 (RUNX family transcription factor 2)
- CDH6 (cadherin 6)
- CDH2 (cadherin 2)
- AKT1 (AKT serine/threonine kinase 1)
- SNAI2 (snail family transcriptional repressor 2)
- CDH1 (cadherin 1)
- VIM (vimentin)
- FN1 (fibronectin 1)
- SMAD3 (SMAD family member 3)
- TNC (tenascin C)
- AKT2 (AKT serine/threonine kinase 2)
- SMAD4 (SMAD family member 4)
- MAPK3 (mitogen-activated protein kinase 3)
- AKT3 (AKT serine/threonine kinase 3)
- CDH16 (cadherin 16)
- ID1 (inhibitor of DNA binding 1)
- SNAI1 (snail family transcriptional repressor 1)
- MAPK1 (mitogen-activated protein kinase 1)

Exact source: WP3859
